Compound: PRIMAQUINE
Species: Homo sapiens
Database: DSigDB
Evidence: approved drug, PubChem bioassay activity

Targets (4):
- NQO2 (N-ribosyldihydronicotinamide:quinone dehydrogenase 2): IC50 7.5 uM
- CYP1A2 (cytochrome P450 family 1 subfamily A member 2): IC50 0.1824 uM
- SLC6A4 (solute carrier family 6 member 4): IC50 0.016 uM
- ACHE (acetylcholinesterase (Yt blood group))
